FBXL16 (Homo sapiens): relations recorded in curated interaction databases

FBXL16 interacts with BAG5 (BioGRID) [PMID 33961781]; COMTD1 (BioGRID) [PMID 33961781]; DAAM1 (IntAct/BioGRID) [PMID 28514442, 33961781]; DSCR9 (IntAct) [PMID 35914814]; FBXL18 (IntAct/BioGRID) [PMID 28514442, 33961781]; HAUS5 (BioGRID) [PMID 33961781]; HIF1A (IntAct/BioGRID) [PMID 34818544]; HPCAL4 (BioGRID) [PMID 24035498]; HSPA8 (BioGRID) [PMID 33961781]; IGFBP5 (BioGRID) [PMID 33961781]; LATS2 (BioGRID) [PMID 24255178]; MAPK6 (IntAct/BioGRID) [PMID 21900206]; MARCHF7 (BioGRID) [PMID 33961781]; MARK2 (IntAct/BioGRID) [PMID 26496610]; MYC (BioGRID) [PMID 32345600]; POTEF (BioGRID) [PMID 33961781]; PPP2CA (IntAct/BioGRID) [PMID 27880917]; PPP2CB (IntAct/BioGRID) [PMID 27880917]; PPP2R1A (IntAct/BioGRID) [PMID 26496610]; PPP2R2A (IntAct/BioGRID) [PMID 26496610, 36106050]; PPP2R2B (BioGRID) [PMID 33961781]; SKP1 (BioGRID) [PMID 29499133, 32345600, 33961781]; TUSC2 (BioGRID) [PMID 33961781]; UBB (IntAct/BioGRID) [PMID 28514442, 33961781].
FBXL16 is in a complex with CUL1 (IntAct) [PMID 11961546, 14681455, 15520277, 33234069, 34445249, 34818544]; RBX1 (IntAct) [PMID 11961546, 14681455, 15520277, 33234069, 34445249, 34818544]; SKP1 (IntAct) [PMID 11961546, 14681455, 15520277, 33234069, 34445249, 34818544].